Organism: Homo sapiens
Source: ChEA3 tissue library, skin
Content: genes co-expressed with the factor in samples of this tissue

Co-expressed genes (300):
SPATA6L, ZNF382, CA5A, PDE6A, FAM221A, ZNF556, ZNF793, C5AR2, ABHD18, SAG, MCF2L2, RP11-307A17.2, RNF125, RPS6KA5, SLC60A2, TOGARAM2, FCAR, EYS, SERPINA10, NPFFR1, ZNF431, ZNF506, GALR1, ZNF713, AP4S1,
KIR3DX1, PPP5D1P, AKAP5, C2orf92, ZNF665, RP5-1000K24.2, TMC2, ZNF383, ZBTB8B, ZNF674, ACBD7, UNC13C, TSLIG3C, CHRNA7, SSTR2, CNKSR3, SLC35E3, HAMP, LRRC57, N4BP2L2, SCIMP, LINC02898, NIBAN3, FAM227A, FRRS1L,
KIF6, ZNF154, CFAP92, ZNF675, KLB, PCDHA4, LHFPL5, PKD1L2, CTD-2554C21.2, ZFP14, RASGRP3, PTCHD1, NLRP12, ZNF774, OLA1P3, MORN3, RP11-169L17.3, ZNF169, MEFV, CATSPERG, SPIB, ZNF844, TPTE2P2, TRIM73, PTGR2,
SLC19A3, HCAR1, RP11-153M7.3, CEACAM22P, ZNF829, COL28A1, TCF23, GABPB2, C2orf81, HTRA4, TMEM213, PLEKHD1, CCDC30, F2RL3, SCAI, ZBTB8A, EFCAB3, ZBTB25, YAF2, AC073065.3, TECRL, CDKL5, SCN3B, NCMAP, CTCFL,
ZNF891, RP11-44F14.1, ZNF765, L2HGDH, IYD, ADH4, CYP1A2, FBXO24, ABHD1, DMAC2L, LYRM7, WDR31, KCNV1, USP8, LRIG2, ATF7IP2, CEP43, MANSC1, CHST6, LDHAL6CP, LY9, RP11-586D19.1, CCDC198, RP11-286N22.8, SLC71A3P,
ZNF554, MBD5, ZNF8, CTC-281F24.3, FFAR4, RP11-455G16.1, LAIR1, MOBP, ZNF37BP, CLNK, AGO3, MPLKIP, ZNF37A, GLIPR1L2, EFCAB6, AC016712.1, SLC1A6, HELB, NUGGC, TCAF2, SLFN12L, C4BPB, CCDC122, GTF2IRD2, ZNF726,
ZNF766, KLRK1, CATSPERB, C4orf36, MGAT4C, AK9, CRX, HYCC2, MRPS17P1, NPAP1, ACSM2A, ZNF557, ZNF280D, BTNL9, ODF2L, ZNF345, ZNF660, DELEC1, AC156455.2, WNT9B, EFHC1, KLRD1, NXNL2, CTD-2521M24.4, ZNF599,
A1BG, SLC11A1, TTC16, ZNG1A, CFAP69, BEND2, SCAND2P, TFPI, C8orf34, ZNF101, TMEM78, ZKSCAN3, POC1B, LINC02210, GEMIN6, TPH2, CTRC, ZNF26, BMS1P1, SLC35A3, ACSM2B, OR51E2, KCNG4, SLC26A8, LRRC74B,
SLC25A30, MPV17L, EML6, AC110926.4, RPAP2, ZC3H8, PDE4C, ST18, PRR19, EFCAB12, ATP10B, SMIM31, KCNK3, RP11-749H20.3, ADGRD2, BAZ2B, ADAMTSL3, HINFP, TMEM192, USHBP1, IL12RB1, RIMS2, TMEM236, SLC36A2, PGM5P2,
TRAPPC3L, ZNF471, PSMG4, HDIP1, MYT1L, DNTTIP2, ZNF681, POU5F2, MAPT, RGR, SLC52A1, TMEM116, TLCD2, SPN, WHAMMP2, DAPK2, INTU, MACROD2, IZUMO2, ZNF292, ASB18, FAM228B, RP11-52B19.10, ZDHHC15, MTFMT,
CRLF3, MYLK3, RNF115, PSPN, CORIN, ZNF785, ZC3H6, NWD1, CCL28, GCSAML, SLC14A2, SLC28A2, SHE, GPR137C, RGSL1, OPHN1, CYSLTR1, FRK, STARD8, CYP17A1, ZNF626, PDCD6IPP2, LGSN, ASB3, PUS7L,
XRCC2, ORC4, ZNG1F, SLC47A1, BCL2L15, PDZD7, HLA-L, ZCCHC8, VPS13B, SLC25A16, GPR82, RYR3, SV2C, CAPS, TERB1, ADGRG2, RP11-111M22.2, TRIM58, SENP7, YWHAQP5, AK7, ZC3H12D, WDPCP, MSANTD1, UPB1

Transcription factor: ZNF430 (zinc finger protein 430)
